# cytokinesis

Organism: Candida tropicalis MYA-3404
Source: Gene Ontology annotations
Aspect: biological process
Evidence codes: IEA electronic annotation

The division of the cytoplasm and the plasma membrane of a cell and its partitioning into two daughter cells.

Genes annotated directly: acts upstream of or within, IEA (8):
- ASE1 (Ase1p)
- CDC10 (septin)
- CDC3 (septin)
- DBF2 (serine/threonine-protein kinase)
- GIN4 (protein kinase)
- INP51 (phosphoinositide 5-phosphatase)
- IRS4 (Irs4p)
- TEM1 (Ras family GTPase)

Further genes annotated to more specific terms (15):
BNI1, BUD2, CDC15, CHS1, CHT3, CRZ1, INT1, IQG1, MYO5, PPH21, RAX2, RSR1, SEC15, SPA2, TPD3

Identifier: GO:0000910
Synonyms: cell cycle cytokinesis; cytokinesis involved in cell cycle
Parent terms: is a cell cycle process; part of cell division
Child terms with annotated genes: cytokinetic process (4); cytoskeleton-dependent cytokinesis (14)
